Organism: Mus musculus
Source: TransmiR v3, ChIP-seq

Level 1: binding at a predicted promoter (86):
- mmu-mir-5119
- mmu-mir-135b
- mmu-mir-701
- mmu-mir-6369
- mmu-mir-12202
- mmu-mir-3102
- mmu-mir-6236
- mmu-mir-5100
- mmu-mir-7047
- mmu-mir-762
- mmu-mir-455
- mmu-mir-7658
- mmu-mir-8105
- mmu-mir-185
- mmu-mir-672
- mmu-mir-101c
- mmu-mir-10a
- mmu-mir-18a
- mmu-mir-7235
- mmu-mir-9b-3
- mmu-mir-12201
- mmu-mir-8091
- mmu-mir-1901
- mmu-mir-497b
- mmu-mir-1247
- mmu-mir-692-2
- mmu-mir-7a-1
- mmu-mir-5615-1
- mmu-mir-7089
- mmu-mir-763
- mmu-mir-12192
- mmu-mir-6932
- mmu-mir-19b-1
- mmu-mir-7012
- mmu-mir-7673
- mmu-mir-30c-1
- mmu-mir-1231
- mmu-mir-3094
- mmu-mir-1945
- mmu-mir-17
- mmu-mir-126a
- mmu-mir-690
- mmu-mir-1946b
- mmu-mir-598
- mmu-mir-483
- mmu-mir-486a
- mmu-mir-107
- mmu-mir-1895
- mmu-mir-12180
- mmu-mir-19a
- mmu-mir-6402
- mmu-mir-1970c
- mmu-mir-12194
- mmu-mir-5620
- mmu-mir-3474
- mmu-mir-342
- mmu-mir-5135
- mmu-mir-12193
- mmu-mir-203b
- mmu-mir-7670
- mmu-mir-1199
- mmu-mir-6951
- mmu-mir-1191b
- mmu-mir-3063
- mmu-mir-12197
- mmu-mir-12200
- mmu-mir-5129
- mmu-mir-7060
- mmu-mir-706
- mmu-mir-718
- mmu-mir-1938
- mmu-mir-1956
- mmu-mir-6899
- mmu-mir-20a
- mmu-mir-7000
- mmu-mir-3083
- mmu-mir-8109
- mmu-mir-9-2
- mmu-mir-219a-1
- mmu-mir-3535
- mmu-mir-12203
- mmu-mir-92a-1
- mmu-mir-3069
- mmu-mir-6995
- mmu-mir-124-3
- mmu-mir-30e

Level 2: binding at a promoter supported by high-throughput data (254):
mmu-mir-186, mmu-mir-7013, mmu-mir-3618, mmu-mir-6940, mmu-mir-1306, mmu-mir-1843a, mmu-let-7i, mmu-mir-6999, mmu-mir-1192, mmu-mir-8112, mmu-mir-5128, mmu-mir-6970, mmu-mir-6944, mmu-let-7b, mmu-mir-6955, mmu-mir-5046, mmu-mir-5132, mmu-mir-5131, mmu-mir-26a-2, mmu-mir-7578, mmu-mir-700, mmu-mir-6996, mmu-mir-760, mmu-mir-181d, mmu-mir-6399,
mmu-mir-7019, mmu-mir-28a, mmu-mir-346, mmu-mir-7078, mmu-let-7c-2, mmu-mir-5619, mmu-mir-7029, mmu-mir-27b, mmu-mir-155, mmu-mir-7061, mmu-mir-6910, mmu-mir-31, mmu-mir-6403, mmu-mir-3061, mmu-mir-16-1, mmu-mir-5709, mmu-mir-23b, mmu-mir-7036b, mmu-mir-7003, mmu-mir-1907, mmu-mir-6977, mmu-mir-1955, mmu-mir-30d, mmu-mir-7669, mmu-mir-6930,
mmu-mir-6405, mmu-mir-8104, mmu-mir-153, mmu-mir-6904, mmu-mir-32, mmu-mir-7087, mmu-mir-7077, mmu-mir-6926, mmu-mir-29c, mmu-mir-193a, mmu-mir-1249, mmu-mir-350, mmu-mir-6952, mmu-mir-5623, mmu-mir-744, mmu-mir-546, mmu-mir-6945, mmu-mir-3569, mmu-mir-7039, mmu-mir-3087, mmu-mir-6919, mmu-mir-335, mmu-mir-8102, mmu-mir-8108, mmu-mir-7243,
mmu-mir-7030, mmu-mir-6963, mmu-mir-6943, mmu-mir-7655, mmu-mir-23a, mmu-mir-30c-2, mmu-mir-5101, mmu-mir-99b, mmu-mir-7648, mmu-mir-24-1, mmu-mir-6911, mmu-mir-1968, mmu-mir-7063, mmu-mir-6997, mmu-mir-6538, mmu-mir-8101, mmu-mir-6934, mmu-mir-5133, mmu-mir-3075, mmu-mir-7647, mmu-mir-1291, mmu-mir-1966, mmu-mir-7031, mmu-mir-7041, mmu-mir-8097,
mmu-mir-6914, mmu-mir-3077, mmu-mir-7653, mmu-mir-1981, mmu-mir-2861, mmu-mir-151, mmu-mir-7675, mmu-mir-378a, mmu-mir-7226, mmu-mir-7033, mmu-mir-140, mmu-mir-1947, mmu-mir-30a, mmu-mir-7651, mmu-mir-8107, mmu-mir-125a, mmu-mir-26b, mmu-mir-7227, mmu-mir-1933, mmu-mir-505, mmu-mir-6335, mmu-mir-1902, mmu-mir-33, mmu-mir-5618, mmu-mir-574,
mmu-mir-1942, mmu-mir-7666, mmu-mir-7065, mmu-mir-6920, mmu-mir-7224, mmu-mir-1843b, mmu-mir-7657, mmu-mir-29b-2, mmu-mir-7659, mmu-mir-6975, mmu-mir-6374, mmu-mir-687, mmu-mir-6993, mmu-mir-338, mmu-mir-7026, mmu-mir-3108, mmu-mir-1893, mmu-mir-5616, mmu-mir-7038, mmu-mir-705, mmu-mir-6353, mmu-mir-6896, mmu-mir-7652, mmu-mir-3095, mmu-mir-6973b,
mmu-mir-7005, mmu-mir-101a, mmu-mir-3112, mmu-mir-6925, mmu-mir-709, mmu-mir-6971, mmu-mir-6986, mmu-mir-7006, mmu-mir-6936, mmu-mir-6939, mmu-mir-3097, mmu-mir-340, mmu-mir-218-2, mmu-mir-7004, mmu-mir-6989, mmu-mir-721, mmu-mir-326, mmu-mir-6898, mmu-mir-103-2, mmu-let-7e, mmu-mir-7021, mmu-mir-331, mmu-mir-6991, mmu-mir-6935, mmu-mir-1982,
mmu-mir-3104, mmu-mir-7075, mmu-mir-6976, mmu-mir-1930, mmu-mir-24-2, mmu-mir-7231, mmu-mir-219c, mmu-mir-1957a, mmu-mir-5710, mmu-mir-203, mmu-mir-6931, mmu-mir-7042, mmu-mir-343, mmu-mir-7212, mmu-mir-15a, mmu-mir-3092, mmu-mir-6539, mmu-mir-6901, mmu-mir-7237, mmu-mir-7083, mmu-mir-7055, mmu-mir-6979, mmu-mir-7654, mmu-mir-6941, mmu-mir-6927,
mmu-mir-5125, mmu-mir-8094, mmu-mir-1967, mmu-mir-207, mmu-mir-5098, mmu-mir-5123, mmu-mir-7115, mmu-mir-7090, mmu-mir-1943, mmu-mir-1948, mmu-mir-6994, mmu-mir-7117, mmu-mir-3058, mmu-mir-7032, mmu-mir-7118, mmu-mir-652, mmu-mir-27a, mmu-mir-103-1, mmu-mir-181c, mmu-mir-149, mmu-mir-6998, mmu-mir-1898, mmu-mir-7008, mmu-mir-1936, mmu-mir-7024,
mmu-mir-26a-1, mmu-mir-879, mmu-mir-7018, mmu-mir-5130, mmu-mir-7044, mmu-mir-6387, mmu-mir-3473e, mmu-mir-1931, mmu-let-7f-1, mmu-mir-5113, mmu-mir-7074, mmu-mir-6391, mmu-mir-3473f, mmu-mir-6241, mmu-mir-1927, mmu-let-7d, mmu-mir-6962, mmu-mir-6933, mmu-mir-6915, mmu-let-7g, mmu-let-7a-1, mmu-mir-3084-2, mmu-mir-1b, mmu-mir-3960, mmu-mir-7054,
mmu-mir-5106, mmu-mir-7687, mmu-mir-1190, mmu-mir-6990

Transcription factor: Top2b (topoisomerase (DNA) II beta)
